GO term: diphosphoinositol-polyphosphate diphosphatase activity
Species: Dictyostelium discoideum
Database: Gene Ontology annotations
Description: Catalysis of the reaction: diphospho-1D-myo-inositol polyphosphate + H2O = 1D-myo-inositol polyphosphate + phosphate.
Identifier: GO:0008486
Synonyms: diphospho-myo-inositol-polyphosphate diphosphohydrolase activity; diphosphoinositol polyphosphate phosphohydrolase activity; diphosphoinositol-polyphosphate phosphohydrolase activity
Parent terms: is a pyrophosphatase activity
Child terms with annotated genes: inositol diphosphate pentakisphosphate diphosphatase activity (1)
Aspect: molecular function
Evidence codes: IEA electronic annotation

Genes annotated directly (1):
- DDB_G0285909 (hypothetical protein): enables, IEA

Further genes annotated to more specific terms (1):
DDB_G0288039
